# Seletalisib

Organism: Homo sapiens
Source: Probes & Drugs

Targets (4):
- PIK3CA (phosphatidylinositol-4,5-bisphosphate 3-kinase catalytic subunit alpha): inhibitor; biochemical pActivity 5.44
- PIK3CB (phosphatidylinositol-4,5-bisphosphate 3-kinase catalytic subunit beta): inhibitor; biochemical pActivity 5.67
- PIK3CD (phosphatidylinositol-4,5-bisphosphate 3-kinase catalytic subunit delta): inhibitor; biochemical pActivity 7.92; cellular pActivity 7.92; drug target
- PIK3CG (phosphatidylinositol-4,5-bisphosphate 3-kinase catalytic subunit gamma): inhibitor; biochemical pActivity 6.55; cellular pActivity 6.55
